Gene list: chondrocyte
Species: Homo sapiens
Database: Enrichr library Enrichr Users Contributed Lists 2020
Set type: gene lists contributed by users
Resource: https://maayanlab.cloud/Enrichr

Genes (468):
ANGPT1, HCAR3, PRR16, PKP2, PTGS2, KLHL24, PAPPA, GBP2, MMP19, CPA6, NTRK3, STXBP6, PROK2, P2RY6, EI24, GBP7, PNRC1, RUNX1, SOD2, CCL5, SLITRK6, LOX, TCP11L2, SLC19A2, PEAK1,
LAMB1, FOSL1, XDH, TNIP1, TNFAIP2, RGS5, HPR, GAS1, PDLIM5, P2RY2, RASSF2, SPIDR, PSRC1, CCL2, VGLL3, NPEPPS, NDRG1, SDK1, HTR2A, CYP7B1, CCDC138, IL6ST, FAM20C, LURAP1L, STOX2,
NFIL3, SPHK1, HAMP, MMP9, F5, TNFAIP3, SMOX, ZSWIM4, CLEC2D, TNFSF11, BCL3, FOXRED2, NEGR1, PTCH1, IL6, EXOC4, ADAM23, ARHGAP26, PCSK2, STC1, TTLL7, IL18RAP, FSTL1, CPT1C, LRRC32,
CD302, VEGFA, INHBA, KCNN3, IER3, SNED1, BCKDHB, NLGN2, STX6, OLFML2B, MITF, PGBD2, RAB7B, IL13RA1, HSPA1B, SLC7A2, RRAD, MICALL2, VEGFC, CXCL2, IL13RA2, SLC39A8, SERPING1, EBF1, NPNT,
KCTD12, NBL1, CACNA1G, TMEM176B, SUSD6, ABLIM1, INSIG2, BNIP3L, SYT17, CDA, AVPR1A, HP, FABP4, ATP8B4, PGBD1, PLEKHA2, RGS2, SERPINE2, NFKBIZ, MEIS1, CCNG2, KANK4, PLEKHN1, NRP2, NT5E,
PTGR1, SLC2A14, GPR176, AZIN2, NABP1, GBP3, MOCS1, PRSS23, IFITM3, NXPH4, PIK3R3, ITIH2, TSKU, MAP3K8, RSPO2, ORM1, ADM, NR4A2, SLC16A2, HIPK2, THBS2, MNDA, RBPMS, DDIT4L, EGLN3,
PLAC1, AMPD3, GABRE, ABCA1, IL33R, SLPI, CDKN2A, ACVR1B, ANO3, LAYN, MMP3, ADAMTS5, SLC39A14, SLC23A2, NDRG2, LBP, ADORA1, MMP12, PRG4, ORM2, ABCC1, PDZD2, MMP13, IGFBP3, CXCL5,
A4GALT, CD80, SOD3, ARL14EPL, CXCL6, GRB14, CCL7, GBE1, LCN2, FNDC1, CX3CL1, TMBIM4, SAA2, RNF150, TPH1, GCNT2, EPHX1, F2R, ZNRF1, B4GALNT1, PRELID2, HCAR2, CDKN1A, TLR2, GSAP,
ARID5B, MGST2, NEK6, MEDAG, GGTA1, FOXP1, ALDOC, DRAXIN, CFLAR, SNTB1, ANK3, ATOH8, NFKBIA, FST, ADAMTS1, LRCH2, ADAMTS7, RND1, GPX3, EGFR, CNTNAP1, GSTM2, HSPA4L, AK1, GDA,
NOS2, FAT4, PTPN13, GLRX, PTGES, PIK3R1, CHL1, PHLDA3, SPRY3, ROBO2, PODNL1, CH25H, DGAT2, HSD17B7, ZC3H12A, ARG2, BMP3, ANKRD55, NGF, TNFRSF9, PIM2, FOSL2, TNFAIP6, ARHGEF39, NSDHL,
ANGPTL4, AHR, ATP7B, PDE5A, SLCO2A1, WNT5A, SLC39A10, BEND5, ACKR3, VNN1, DUBR, SAA1, FGF7, LVRN, ZMAT3, TLR3, DRAM1, ARHGAP28, COX6B2, ZFP36L1, ST3GAL1, PLXND1, SDC4, VCAN, TM4SF1,
ERRFI1, TNFSF9, PLAT, CDH11, ENO2, SDC1, PHLDA1, GLIPR1, GRPR, BNC2, RFFL, CFH, CXCL1, SLC2A3, EGLN1, ARL5C, MYLK, RHBDF2, ERCC5, NRIP1, COXFA4L2, ROBO1, AHNAK2, RCAN1, STOM,
NAPEPLD, SMIM3, GAS6, PRND, C3, ATP2B4, ESM1, PTPN2, CFB, EPB41L3, FAS, FAM20A, TRAF3IP2, SLC6A14, LRIG2, SLC6A6, CLU, WFDC2, GDF5, STEAP4, IFNGR2, RB1, PRKAR1B, CSRP2, ATP10D,
RAB8B, NCAM1, ALDH1L1, BHLHE40, BDKRB1, DDIAS, TNIP3, ECM1, LY96, IBSP, LIF, MR1, SERPINE1, IFITM2, SLIT3, PDGFRA, SLC11A2, CCL20, TMTC2, TMEM74, TLCD2, BMPER, PDZK1IP1, CYP1B1, OTOR,
HIVEP1, IL1R1, LUM, JUN, SLC4A4, GPM6B, DIO2, SCARB1, PYHIN1, ACSL4, FAH, EPAS1, CDKN2B, MAL2, RGS4, IL34, FBLN1, FBXL5, LTBP2, PFKFB3, TGFBR3, PLPP3, CCDC141, MUSTN1, TMEM176A,
HPS5, NRG1, CD68, PLK2, GBP4, POLK, MAPK13, TNFRSF1B, DACH1, BNIP3, SVEP1, BST1, MGARP, CEBPD, IKBKE, ISM1, LRIG1, CXCL3, PTX3, PPBP, TGM1, CASP5, EREG, FAP, MUC2,
PTPRK, GBP1, DCXR, SMOC1, SPP1, MICOS10-NBL1, ZSWIM6, DAPK1, CP, TMEM86A, CD44, ADD3, CTSF, ANKRD37, PTGES2, SAA4, CEBPB, MMP2, PLA2G4A, EDN1, RHOQ, RND3, SPRED2, FAM162A, FRMD6,
CD14, GPR84, PTCHD4, SLC16A1, CLMP, IGF1, SH3PXD2B, GREM1, RGS16, ALDH4A1, SLC25A37, GJA1, CD47, IRAK3, TCN2, PM20D1, MXI1, CFAP69, PTGER4, EDA2R, ASCL2, SOSTDC1, STX11, DUSP6, FBN2,
PVR, RNF125, ALCAM, CPEB2, PLSCR1, SLC27A3, SELP, GPR35, IGFBP4, SELENBP1, BTG2, CASP4, HCAR1, APLN, ARHGAP29, CTXN1, GYS1, ARRDC3
